GO term: 5'-3' DNA helicase activity
Species: Arabidopsis thaliana
Database: Gene Ontology annotations
Description: Unwinding a DNA helix in the 5' to 3' direction, driven by ATP hydrolysis.
Identifier: GO:0043139
Synonyms: 5' to 3' DNA helicase activity; ATP-dependent 5' to 3' DNA helicase activity; ATP-dependent 5'-3' DNA helicase activity
Parent terms: is a DNA helicase activity
Aspect: molecular function
Evidence codes: IBA biological aspect of ancestor; IEA electronic annotation; ISS sequence or structural similarity

Genes annotated directly (3):
- AT2G03270 (DNA-binding protein): enables, IEA; IBA
- AT5G35970 (P-loop containing nucleoside triphosphate hydrolases superfamily protein): enables, IBA
- UVH6 (RAD3-like DNA-binding helicase protein): enables, IEA; ISS

Genes annotated directly: enables, IEA (4):
- LBA1 (RNA helicase)
- AT1G30660 (nucleic acid binding protein)
- AT1G30680 (toprim domain-containing protein)
- emb2411 (DNA replication helicase)
